# GO0033591 response to l ascorbic acid

Organism: Rattus norvegicus
Source: miEAA, miRWalk GO mature

microRNAs (4):
- rno-miR-1-3p
- rno-miR-145-5p
- rno-miR-15b-5p
- rno-miR-16-5p
